PMC6794554 F1
Homo sapiens, Enrichr library PFOCR Pathways 2023

Study: PMC6794554
Set type: genes read from a pathway figure of a published paper
Resource: https://pfocr.wikipathways.org/

Genes (12):
RHOA, CDK14, LRP6, CDH1, ROR2, APC, ROR1, CDC42, LRP5, GSK3B, RAC1, ATF2
